GO term: glycine receptor clustering
Species: Xenopus tropicalis
Database: Gene Ontology annotations
Description: The receptor clustering process in which glycine receptors are localized to distinct domains in the cell membrane.
Identifier: GO:0072579
Parent terms: is a neurotransmitter-gated ion channel clustering; part of postsynaptic membrane organization
Aspect: biological process
Evidence codes: IBA biological aspect of ancestor

Genes annotated directly (1):
- gphn (gephyrin): involved in, IBA
